synaptic signaling by nitric oxide
Homo sapiens, SynGO

GO term: GO:0099163

Annotated genes (1):
- NOS1 (nitric oxide synthase 1): PMID 19038221 (intacttissue, patchclamp, knockout)
